pectoral fin fold
Danio rerio, Alliance of Genome Resources curated wild-type expression

The functional webs of the paired fins.  They arise as a consequence of apical fold (AER) expansion and of migration of the distal mesenchyme. The fin folds are delimited by a dorsal and a ventral striated epidermis. The cells of the epidermal basal stratum are positioned on a basement membrane. Directly beneath the basement membrane of each side there is an array of actinotrichs, fibers of the extracellular matrix which act as supportive elements of the larval fin folds.

Identifier: ZFA:0005317
Synonyms: pectoral fin membrane
Parent terms: is a anatomical entity; is a multi-tissue structure; part of pectoral fin
Aspect: zebrafish anatomy

Genes expressed here (15):
- acta1a (actin alpha 1, skeletal muscle a): (Larval:Protruding-mouth, RNA in situ) PMID:29420541
- and1 (actinodin1): (Larval:Protruding-mouth, RNA in situ) PMID:20574421
- and2 (actinodin2): (Larval:Protruding-mouth, RNA in situ) PMID:20574421
- brip1 (BRCA1 interacting DNA helicase 1): (Larval:Protruding-mouth, RNA in situ) PMID:19101574
- col1a1a (collagen, type I, alpha 1a): (Larval:Protruding-mouth, RNA in situ) PMID:20053275; (Larval:Protruding-mouth, RNA in situ) PMID:22787265
- dlx5a (distal-less homeobox 5a): (Larval:Protruding-mouth, RNA in situ) PMID:24858471
- fancb (FA complementation group B): (Larval:Protruding-mouth, RNA in situ) PMID:19101574
- fanci (FA complementation group I): (Larval:Protruding-mouth, RNA in situ) PMID:19101574
- fermt1 (FERM domain containing kindlin 1): (Larval:Protruding-mouth, RNA in situ) PMID:23549420
- hoxa13a (homeobox A13a): (Larval:Day 4, RNA in situ) PMID:27533041; (Larval:Day 5, RNA in situ) PMID:27533041; 1 more
- hoxa13b (homeobox A13b): (Larval:Protruding-mouth, RNA in situ) PMID:27533041; (Larval:Day 4, RNA in situ) PMID:27533041; 1 more
- itgav (integrin subunit alpha V): (Hatching:Pec-fin, RNA in situ) PMID:17626277
- itgb3b (integrin subunit beta 3b): (Hatching:Pec-fin, RNA in situ) PMID:17626277
- mmp11a (matrix metallopeptidase 11a): (Larval:Day 4, immunohistochemistry) PMID:31816958; (Larval:Protruding-mouth, immunohistochemistry) PMID:31816958
- palb2 (partner and localizer of BRCA2): (Larval:Protruding-mouth, RNA in situ) PMID:19101574
